GO term: glucosidase II complex
Species: Canis lupus familiaris
Database: Gene Ontology annotations
Description: A heterodimeric complex that catalyzes the trimming of glucose residues from N-linked core glycans on newly synthesized glycoproteins.
Identifier: GO:0017177
Parent terms: is a endoplasmic reticulum protein-containing complex; is a glucosidase complex
Aspect: cellular component
Evidence codes: IBA biological aspect of ancestor; IEA electronic annotation

Genes annotated directly (2):
- GANAB (glucosidase II alpha subunit): part of, IEA
- PRKCSH (PRKCSH beta subunit of glucosidase II): part of, IBA; IEA
